GO term: rRNA pseudouridine synthesis
Species: Saccharomyces cerevisiae S288C
Database: Gene Ontology annotations
Description: The intramolecular conversion of uridine to pseudouridine in an rRNA molecule.
Identifier: GO:0031118
Parent terms: is a rRNA modification; is a pseudouridine synthesis
Child terms with annotated genes: snoRNA guided rRNA pseudouridine synthesis (10); enzyme-directed rRNA pseudouridine synthesis (6)
Aspect: biological process
Evidence codes: IBA biological aspect of ancestor; IEA electronic annotation; IMP mutant phenotype; ISM sequence model; NAS non-traceable author statement

Genes annotated directly (25):
- CBF5 (pseudouridine synthase CBF5): involved in, IMP PMID:9472021; IBA
- NHP2 (snoRNA-binding protein NHP2): involved in, IMP PMID:9843512; IBA; IEA
- NOP10 (snoRNP complex protein NOP10): involved in, IMP PMID:9843512; IBA
- SNR10 (ncRNA): involved in, IMP PMID:9160748
- SNR11 (ncRNA): involved in, IMP PMID:15923376
- SNR161 (ncRNA): involved in, IMP PMID:15306656; IMP PMID:15923376
- SNR191 (ncRNA): involved in, IMP PMID:12810910
- SNR31 (ncRNA): involved in, IMP PMID:9160748
- SNR33 (ncRNA): involved in, IMP PMID:9160748
- SNR36 (ncRNA): involved in, IMP PMID:9182768
- SNR37 (ncRNA): involved in, IMP PMID:9160748
- SNR42 (ncRNA): involved in, IMP PMID:9160748
- SNR43 (ncRNA): involved in, IMP PMID:15923376; IMP PMID:18332121; ISM PMID:18332121
- SNR44 (ncRNA): involved in, IMP PMID:15306656; IMP PMID:15923376
- SNR46 (ncRNA): involved in, IMP PMID:9160748
- SNR5 (ncRNA): involved in, IMP PMID:9182768
- SNR8 (ncRNA): involved in, IMP PMID:9160748
- SNR80 (ncRNA): involved in, IMP PMID:15306656; IMP PMID:15923376; ISM PMID:15306656
- SNR81 (ncRNA): involved in, IMP PMID:15306656; ISM PMID:15306656
- SNR82 (ncRNA): involved in, IMP PMID:15306656; IMP PMID:15923376; ISM PMID:12853629; ISM PMID:15306656
- SNR83 (ncRNA): involved in, IMP PMID:15306656; IMP PMID:15923376; ISM PMID:15306656
- SNR84 (ncRNA): involved in, IMP PMID:15306656; IMP PMID:15923376; ISM PMID:15306656
- SNR85 (ncRNA): involved in, IMP PMID:15923376; ISM PMID:15306656
- SNR86 (ncRNA): involved in, IMP PMID:15923376
- SNR9 (ncRNA): involved in, NAS PMID:15306656

Further genes annotated to more specific terms (13):
GAR1, PUS5, PUS6, PUS7, PUS9, RIB2, SNR189, SNR3, SNR32, SNR34, SNR35, SNR49, TSR3
